GO term: nucleobase-containing compound metabolic process
Species: Drosophila melanogaster
Database: Gene Ontology annotations
Description: Any cellular metabolic process involving nucleobases, nucleosides, nucleotides and nucleic acids.
Identifier: GO:0006139
Synonyms: cellular nucleobase, nucleoside, nucleotide and nucleic acid metabolic process; cellular nucleobase, nucleoside, nucleotide and nucleic acid metabolism; nucleobase, nucleoside, nucleotide and nucleic acid metabolism
Parent terms: is a primary metabolic process
Child terms with annotated genes: nucleobase-containing compound biosynthetic process (1273); nucleobase-containing compound catabolic process (232); nucleobase-containing small molecule metabolic process (338); nucleic acid metabolic process (1431)
Aspect: biological process
Further genes annotated only to more specific terms: 1767
Evidence codes: IDA direct assay

Genes annotated directly (1):
- NitFhit (Nitrilase and fragile histidine triad fusion protein): involved in, IDA PMID:9671749
